Organism: Mus musculus
Source: miEAA, NPInter mature

microRNAs (19):
- mmu-miR-133b-3p
- mmu-miR-467f
- mmu-miR-1933-3p
- mmu-miR-466f-3p
- mmu-miR-582-3p
- mmu-miR-181b-5p
- mmu-miR-154-3p
- mmu-miR-139-3p
- mmu-miR-9-3p
- mmu-miR-181d-5p
- mmu-miR-411-3p
- mmu-miR-742-3p
- mmu-miR-361-5p
- mmu-miR-470-3p
- mmu-miR-568
- mmu-miR-181a-5p
- mmu-miR-133a-3p
- mmu-miR-19a-3p
- mmu-miR-383-5p

microRNA set: Gdap2
